Organism: Homo sapiens
Source: miEAA, miRPathDB GO Molecular function mature

microRNAs (2):
hsa-miR-100-5p, hsa-miR-5091

microRNA set: cation-transporting ATPase activity
